Organism: Homo sapiens
Source: DoRothEA, low-confidence levels D and E
Confidence scale: A (highest, curated) to E (lowest, predicted from motifs or co-expression)

Confidence E, positive mode of regulation (53):
- ABCA9 (ATP binding cassette subfamily A member 9)
- ALDH3B1 (aldehyde dehydrogenase 3 family member B1)
- ATP8B2 (ATPase phospholipid transporting 8B2)
- CCBE1 (collagen and calcium binding EGF domains 1)
- CEBPA (CCAAT enhancer binding protein alpha)
- CPEB1 (cytoplasmic polyadenylation element binding protein 1)
- CTSK (cathepsin K)
- DMRTA1 (DMRT like family A1)
- DNASE2 (deoxyribonuclease 2, lysosomal)
- EIF3J (eukaryotic translation initiation factor 3 subunit J)
- ERICH2 (glutamate rich 2)
- EVC2 (EvC ciliary complex subunit 2)
- FBLN1 (fibulin 1)
- FGF22 (fibroblast growth factor 22)
- FIBIN (fin bud initiation factor homolog)
- GAD1 (glutamate decarboxylase 1)
- GGACT (gamma-glutamylamine cyclotransferase)
- GJA1 (gap junction protein alpha 1)
- GLIS1 (GLIS family zinc finger 1)
- GLMP (glycosylated lysosomal membrane protein)
- GPER1 (G protein-coupled estrogen receptor 1)
- GPR137B (G protein-coupled receptor 137B)
- HAND2 (heart and neural crest derivatives expressed 2)
- HSPA12B (heat shock protein family A (Hsp70) member 12B)
- MEX3D (mex-3 RNA binding family member D)
- MFAP2 (microfibril associated protein 2)
- MMP14 (matrix metallopeptidase 14)
- MXRA8 (matrix remodeling associated 8)
- MYO3B (myosin IIIB)
- NOP53 (NOP53 ribosome biogenesis factor)
- NPC2 (NPC intracellular cholesterol transporter 2)
- ORAI3 (ORAI calcium release-activated calcium modulator 3)
- PERP (p53 apoptosis effector related to PMP22)
- PIGC (phosphatidylinositol glycan anchor biosynthesis class C)
- PIK3IP1 (phosphoinositide-3-kinase interacting protein 1)
- PLCE1 (phospholipase C epsilon 1)
- PPL (periplakin)
- PPM1H (protein phosphatase, Mg2+/Mn2+ dependent 1H)
- PPP1R3G (protein phosphatase 1 regulatory subunit 3G)
- PRKG2 (protein kinase cGMP-dependent 2)
- PRLR (prolactin receptor)
- RRAD (RRAD, Ras related glycolysis inhibitor and calcium channel regulator)
- RSPO1 (R-spondin 1)
- SLC43A1 (solute carrier family 43 member 1)
- SLC6A12 (solute carrier family 6 member 12)
- SOD3 (superoxide dismutase 3)
- TEF (TEF transcription factor, PAR bZIP family member)
- TOX3 (TOX high mobility group box family member 3)
- WDR86 (WD repeat domain 86)
- YIPF3 (Yip1 domain family member 3)
- YPEL4 (yippee like 4)
- ZDHHC7 (zDHHC palmitoyltransferase 7)
- ZNF385B (zinc finger protein 385B)

Transcription factor: SP5 (Sp5 transcription factor)
